Organism: Danio rerio
Source: Gene Ontology annotations
Aspect: molecular function
Evidence codes: IBA biological aspect of ancestor; IEA electronic annotation

Genes annotated directly (4):
- marc1 (mitochondrial amidoxime reducing component 1): enables, IEA; IBA
- suox (sulfite oxidase): enables, IEA
- xdh (xanthine dehydrogenase): enables, IEA
- mocos: enables, IEA

GO term: molybdenum ion binding
Binding to a molybdenum ion (Mo).
Identifier: GO:0030151
Synonyms: Mo ion binding; molybdenum binding
Parent terms: is a transition metal ion binding
